Compound: A-770041
Species: Homo sapiens
Database: Probes & Drugs

Targets (6):
- LCK (LCK proto-oncogene, Src family tyrosine kinase): inhibitor; biochemical pActivity 6.96; cellular pActivity 7.1
- LYN (LYN proto-oncogene, Src family tyrosine kinase): biochemical pActivity 5.93
- HCK (HCK proto-oncogene, Src family tyrosine kinase): biochemical pActivity 5.91
- SRC (SRC proto-oncogene, non-receptor tyrosine kinase): biochemical pActivity 5.04
- FYN (FYN proto-oncogene, Src family tyrosine kinase): biochemical pActivity 4.36
- FGR (FGR proto-oncogene, Src family tyrosine kinase): biochemical pActivity 4.85
